Organism: Aspergillus nidulans FGSC A4
Source: Gene Ontology annotations
Aspect: biological process
Evidence codes: IBA biological aspect of ancestor

Genes annotated directly (1):
- ANIA_01522 (2-hydroxy-palmitic acid dioxygenase MPO1): involved in, IBA

GO term: sphingoid catabolic process
The chemical reactions and pathways resulting in the breakdown of sphingoids, any of a class of compounds comprising sphinganine and its homologues and stereoisomers, and derivatives of these compounds.
Identifier: GO:0046521
Synonyms: sphingoid breakdown; sphingoid catabolism; sphingoid degradation
Parent terms: is a sphingolipid catabolic process; is a sphingoid metabolic process
